Organism: Homo sapiens
Source: Enrichr library GWAS Catalog 2025
Set type: genes mapped to variants associated with a trait
Resource: https://www.ebi.ac.uk/gwas

Genes (39):
ENAH PTTG1IP LIF SUMO3 MOB3B HORMAD2 OSM SIK3 LBR IL18R1 GFRA1 SLC9A4 CDH26 SNCAIP CASTOR1 PDE7B SYCP2 BUD13 AKAP12 AFTPH PPFIA2 TATDN1 SLC9A2 IFNK IL18RAP
DNAH14 HECW1 GNA14 ZPR1 APOA4 MTMR3 SF3A1 PPP1R3D APOA1 APOC3 TBC1D10A IL33R APOA5 FAM217B

Set: DELIRIUM
